microRNA set: GO0016602 ccaat binding factor complex
Species: Homo sapiens
Database: miEAA, miRWalk GO mature

microRNAs (10):
hsa-miR-140-3p, hsa-miR-155-5p, hsa-miR-181a-5p, hsa-miR-192-5p, hsa-miR-221-3p, hsa-miR-26b-5p, hsa-miR-30c-5p, hsa-miR-33a-5p, hsa-miR-485-3p, hsa-miR-7-5p
